UBAC2 (Homo sapiens): relations recorded in MSigDB transcription factor motif sets

UBAC2 has its expression controlled by MAZ; NRF1; PAX2.